negative regulation of smoothened signaling pathway
Danio rerio, Gene Ontology annotations

Any process that stops, prevents, or reduces the frequency, rate or extent of smoothened signaling.

Identifier: GO:0045879
Synonyms: down regulation of smoothened signaling pathway; down-regulation of smoothened signaling pathway; downregulation of smoothened signaling pathway; negative regulation of hedgehog signaling pathway; negative regulation of hh signaling pathway; negative regulation of smoothened signalling pathway
Parent terms: is a regulation of smoothened signaling pathway; is a negative regulation of signal transduction
Regulates: negatively regulates smoothened signaling pathway
Aspect: biological process
Evidence codes: IBA biological aspect of ancestor; IMP mutant phenotype; ISS sequence or structural similarity

Genes annotated directly (8):
- gatad2b (GATA zinc finger domain containing 2B): acts upstream of or within, IMP PMID:25403183
- gpr161a (G protein-coupled receptor 161a): involved in, IMP PMID:33531430
- kif7 (kinesin family member 7): acts upstream of or within, IMP PMID:15647323; IMP PMID:24339784
- mosmoa (modulator of smoothened a): involved in, IBA
- mosmob (modulator of smoothened b): involved in, ISS; IBA
- ptch1 (patched 1): acts upstream of or within, IMP PMID:16121254
- ptch2 (patched 2): acts upstream of or within, IMP PMID:19305393; IMP PMID:23150614 | involved in, IBA
- rest (RE1-silencing transcription factor): acts upstream of or within, IMP PMID:20122919

Genes annotated directly: involved in, ISS (4):
mgrn1a, gpc3, ift122, tulp3
